# PMC9100412-Table2.xlsx-Table S5-Table S5 List Of Reactome Cell Cycle Pathway-Related Genes Associated With CDK6-AS1 Expression Spearman R 0 3 P 0 05 CDK6

Organism: Homo sapiens
Source: Enrichr library Rummagene kinases
Set type: gene sets mined from supplementary tables of open-access papers
Resource: https://rummagene.com/

Genes (44):
AHCTF1 AKAP9 ALMS1 ANAPC1 ATM ATR CEP192 CEP250 CEP57 CKAP5 CSNK2A2 DBF4 DIDO1 EP300 KNTC1 MIS18BP1 MLH3 MRE11 NIPBL NUP107 NUP133 NUP153 NUP155 NUP160 NUP188
NUP205 NUP214 NUP98 PDS5A PDS5B PHF8 POLA1 POM121 POM121B POM121C PSME4 RANBP2 RBL1 RBL2 TAOK1 TPR WAPL XPO1 ZW10

Study: PMC9100412
